Gene set: myocardial infarction
Species: Homo sapiens
Database: Enrichr library OMIM Disease
Set type: genes associated with a disease
Resource: http://www.omim.org/downloads

Genes (16):
- MCI2 (Myocardial infarction, susceptiblity to, 2)
- F7 (coagulation factor VII)
- LTA (lymphotoxin alpha)
- THBD (thrombomodulin)
- PSMA6 (proteasome 20S subunit alpha 6)
- ESR1 (estrogen receptor 1)
- GCLM (glutamate-cysteine ligase modifier subunit)
- MIAT (myocardial infarction associated transcript)
- APOE (apolipoprotein E)
- ACE (angiotensin I converting enzyme)
- LRP8 (LDL receptor related protein 8)
- TNFSF4 (TNF superfamily member 4)
- OLR1 (oxidized low density lipoprotein receptor 1)
- LGALS2 (galectin 2)
- GCLC (glutamate-cysteine ligase catalytic subunit)
- CFH (complement factor H)
